Compound: PRAZEPAM
Species: Homo sapiens
Database: Probes & Drugs

Targets (17):
- GABRA1 (gamma-aminobutyric acid type A receptor subunit alpha1): positive allosteric modulator; drug target
- GABRA2 (gamma-aminobutyric acid type A receptor subunit alpha2): positive allosteric modulator; drug target
- GABRA3 (gamma-aminobutyric acid type A receptor subunit alpha3): positive allosteric modulator; drug target
- GABRA4 (gamma-aminobutyric acid type A receptor subunit alpha4): positive allosteric modulator; drug target
- GABRA5 (gamma-aminobutyric acid type A receptor subunit alpha5): positive allosteric modulator; drug target
- GABRA6 (gamma-aminobutyric acid type A receptor subunit alpha6): positive allosteric modulator; drug target
- GABRB1 (gamma-aminobutyric acid type A receptor subunit beta1): positive allosteric modulator; drug target
- GABRB2 (gamma-aminobutyric acid type A receptor subunit beta2): positive allosteric modulator; drug target
- GABRB3 (gamma-aminobutyric acid type A receptor subunit beta3): positive allosteric modulator; drug target
- GABRD (gamma-aminobutyric acid type A receptor subunit delta): positive allosteric modulator; drug target
- GABRE (gamma-aminobutyric acid type A receptor subunit epsilon): positive allosteric modulator; drug target
- GABRG1 (gamma-aminobutyric acid type A receptor subunit gamma1): positive allosteric modulator; drug target
- GABRG2 (gamma-aminobutyric acid type A receptor subunit gamma2): positive allosteric modulator; drug target
- GABRG3 (gamma-aminobutyric acid type A receptor subunit gamma3): positive allosteric modulator; drug target
- GABRP (gamma-aminobutyric acid type A receptor subunit pi): positive allosteric modulator; drug target
- GABRQ (gamma-aminobutyric acid type A receptor subunit theta): positive allosteric modulator; drug target
- TSPO (translocator protein): modulator
